Relations of Homo sapiens TMEM8B in MSigDB transcription factor motif sets, through Pathway Commons

TMEM8B has its expression controlled by GTF3A; LEF1; NHLH1; PAX4; REPIN1; SP1; SP3.